# NCIH810

Organism: Homo sapiens
Source: Harmonizome dataset CCLE Cell Line Gene Expression Profiles
Set type: cell line
Association: gene-cell line associations by differential expression of gene across cell lines
Measurement: gene expression by microarray

disease: large cell; neuroendocrine; carcinoma; non-small cell lung cancer (Cell Line Ontology, CLO_0008117)

High expression (559):
PAX4, DDC, ZNF629, CCDC190, RFX6, INSM1, POU6F2, RAP1GAP2, ZNF764, TEDC2, CACNA1H, LOC441025, JUN, ZNF785, PGP, TUFM, LRRC27, UBE2I, DCTPP1, KAT8, RALGAPA2, ESYT3, LOC100128840, NDUFB10, RPGRIP1L,
AMER3, C22orf42, ZFY, GRIN3A, VWA5B2, GALNT13, ACE, ZNF768, CD2BP2, PAGR1, LINC00685, ZNF771, TMEM186, PHKG2, CA5A, DEFB123, INO80E, QSOX2, ZNF48, CCNF, HTATSF1, CDIPT, RPS4Y1, PPP3R2, MRPS34,
RCAN3, DCDC1, CD99, RNF40, FAHD1, CCNE1, ZBED1, ZNF688, NUBP2, PDE4DIP, ACVR1C, CHD4, LIN52, MSRB1, FAM181B, TAAR1, UCN3, KCTD13, KIF22, NAP1L5, LONRF2, MCRIP2, METTL26, VPS45, CELF3,
DHRSX, CFAP276, CHD7, RNPS1, GDAP1, TBC1D10B, TNP1, UNC13B, MCF2L, ELAPOR1, SEPHS2, JPT2, GBA2, SBK1, XGY2, SH2B1, CTNND2, PPP4C, PCSK2, IGLV7-43, FGF14, SLC25A47, CHGA, HES6, HOXD9,
SI, PCDHA2, RIMBP2, TP53BP1, MRAS, ATP6V0C, NWD2, CHRM5, HEPACAM2, GPBAR1, NEUROG3, CALY, NTHL1, ANXA13, SARM1, CDK5R2, ZNF3, E4F1, MIAT, UBAC2-AS1, FGF12, SOAT1, CSNK1A1P1, ENKUR, NFATC2IP,
THAP4, METTL3, SLC38A11, CACNA1C, UNC80, KCNA6, CDK5RAP1, TROAP, TBC1D24, LOC100129617, LOC100507520, HFM1, FOXA2, ABLIM2, HOXD10, BHLHE22, SLC18A1, COBL, SCGN, SCRN3, KTI12, ABCA3, CERK, KIF1A, NYAP2,
LOC284648, PTPRN, COPS6, DZIP3, PRKAR1B, SPNS1, MED25, RPRM, PKHD1, MTMR7, SOX5, EPHA4, TAF13, RAPGEF4, CRYBG3, DOCK8-AS1, ACSS3, KCNJ6, TAMALIN, TMOD2, JMJD8, KCNH6, MORC2-AS1, FGGY, ZNF689,
ATF3, SNX4, DRC7, GOLIM4, MCF2L-AS1, HNF4G, RHOB, CDC14C, ATP6V1A, AKAP17A, FAM135B, CPLX1, PABPC5, TRPM6, BRSK2, ARL6, PLPPR1, DLL4, FFAR2, POU4F2, A1CF, SUCLG1, KCNJ3, SLC25A6, MIR7-3HG,
WFDC10A, FBXL19, STUM, LINC00261, RUNDC3A, NAXE, LYSMD1, DHX36, NDUFB4, PITHD1, CADPS, TSLIG1, ZACN, ERLN, DACH2, CLUHP3, CACNB2, HCN4, PCDHB9, FAM167A-AS1, SNRPB2, DIP2C-AS1, GARIN4, FOXP2, TIPARP,
RGS16, DAP3, LRRC42, ALDOA, B3GNT5, TOMM40L, ARMC8, TCP10L, SCG3, PCSK1, PRMT6, RNF186, MLXIPL, OR51E1, SLC5A12, CYCS, PEX5L, PODXL2, DUSP28, ADARB2, CMIP, MICOS10, CAPN15, IDNK, CIP2A,
UBE2QL1, FBXW4P1, PLCL1, TMED6, SEZ6L, KMT5C, TMEM198, NDUFB5, CCDC33, ZSCAN21, HAGH, DOC2A, RETNLB, SLCO1A2, RGS2, UCKL1, CDKN1C, HOXD8, FOSB, ATP5MF, MMP26, TBL3, KLHL32, H2AZ2, NIPSNAP1,
GABRA2, SMTNL2, ERCC3, BTBD3, LOC100506974, IHH, ZSCAN29, CPE, CDHR3, NEUROD1, AGXT, GON4L, C17orf75, LRRC40, SEZ6L2, SPATA17, MAZ, UGT8, BANP, PLA2G12A, PEMT, LOC100506082, PPIA, MAML3, UQCC4,
KCNB2, DIPK1B, LOC100506851, CLDN18, PKIB, C4orf54, NELL2, NKX2-2, SERPINI1, PMM2, RASL10B, WDR24, LRRC31, SNAP25, PMPCA, WDR72, FAM167A, PGM5, DLL1, BCL9, LOC143188, CASZ1, MYL6B, MED27, LOC100506473,
HDGF, FLAD1, DNAJC12, APOC1P1, MLXIP, BCKDK, PPP1R17, BCR, TBXT, BOLL, ZKSCAN1, ZNF512B, DHFR2, DPY19L2P3, CXXC4, NSF, ADGRD1, RNF133, TAOK2, FAM149A, LOC283856, BTF3L4, SLC29A4, MTURN, BOD1L2,
FBXL15, GTPBP6, MRPS21, OPRK1, FBXL16, CNIH2, MAPK3, SNAPC5, ASH1L, RBM8A, NIT1, EMC4, ETNK1, MAP2, MIA2, NUF2, AIRIM, MEP1B, RASGEF1B, ABHD13, CHRNB2, SSTR1, C1orf210, RUVBL1, SLIT1,
CBFA2T2, PDCD10, SCNN1A, TTR, INA, CRB1, HOXD11, DARS2, GUCY2C, ENSA, CASTOR3P, CACNA2D1, CRYBB1, FKBP4, BAALC-AS2, VPS72, LOC100507353, SLC25A44, TRIM67, TRMT10C, PAH, AKR7A3, GATC, AACS, MZT2B,
CIRBP-AS1, ACAD9, LOC100379224, QTRT2, H1-10, SLFNL1, MED10, ID2, LTK, CHD1L, SYNJ2BP, ZBED8L, LOC100506098, BSN, SPHK2, WDR49, SNORA64, TARS2, CKM, LOC100131347, FSD1L, CPLX2, PPOX, IFT70B, EIF2B5,
TRAF7, KSR2, GPS1, PLEKHG5, H3-3B, MANEAL, KCNH7, CAMK2B, NCALD, BRICD5, TSR3, PRR18, HIRIP3, MAPK8IP2, XPO6, KPNA5, STXBP5L, DNAH6, PPP2R3B, MRPL47, PHC2, IBSP, FBRS, IGFBP1, ACAP2,
CCDC110, MAP9, METTL22, SNTG2, ITPA, HOXD13, ARHGAP19-SLIT1, DPP10, ERCC6L2-AS1, HSPA2, CLDN11, UBXN4, MTERF2, UBE2T, PRR14, GCA, HCN3, TRAV27, SVOP, ASCL1, HMGB3P1, TPGS1, MAD2L1, AK9, EMC10,
RPL13AP17, PDE11A, TAS2R14, JAM3, LRCH2, PARS2, SERPINA10, TRAV12-2, C1orf21, PCDHA3, SASS6, SETD1A, KHDRBS2, ZC2HC1C, CRYBA2, LAMTOR2, LSM5, TAS2R38, DEUP1, DNPEP, C12orf42, ACYP1, LCN15, NDUFB1, TRIP13,
USP30, RIC8B, RASSF6, ENY2, ZC3H8, USP5, RAB40C, APOBEC4, NDUFB8, GABRB1, CARHSP1, SNAPIN, SEPTIN7P2, NEURL1, RGS7BP, RIPPLY2, SOX1, ATPAF1, MTERF4, KIAA2013, FBXW7, RIIAD1, LOC100506895, FAHD2A, KLHL42,
ZNF418, TMPRSS6, MEP1A, OR51E2, USP42, PAXBP1-AS1, MRPS14, PEX19, DTX3, ZNF639, NDUFS2, MAP7D2, MRPL9, RHOT2, ILF2, IQCN, AGO1, RAD23B, CHTF18, CELA2B, PDGFD, MICAL2, ANAPC7, RSRC1, THPO,
CEP126, SOCS7, CIMIP2C, GC, CAMK1D, C2CD5, PUS7, PRKAB2, TRIB1

Low expression (263):
KIAA0319L TNFAIP8 VAPA RAB29 C1QB TBL2 MVB12A IKBKB EFL1 SPATA1 FOXJ2 EFNA2 ERLIN2 TTI2 ASCC1 SNHG5 MEX3D CHSY1 HACL2 TM2D2 IMPDH2 GJA4 NTAN1 SLMAP C2CD2
TNFRSF10B ADAM3A PGLS TRAM2 TMEM218 COL6A5 PNPLA6 TPM4 NPC1 FEM1C UBE2DNL CAMP LOC340017 CRTAP RAB8A DUSP7 PSMG2 RGS1 SHQ1 VENTXP1 DERL1 QRICH1 CARD8 RRAS ZDHHC3
PDCD6IP ANXA2P3 CLK4 SLC41A1 NBN PSTK ABHD6 RNH1 STYXL1 CLCN3 STT3A CCDC15 BCL2L12 FAM111A ORAI1 CCDC61 SLC66A3 MAT2B MYL12B MYO9A CNN2 SLC20A2 CYLC1 LOC100130964 HMOX2
BAZ1B MYL12A PLPBP RALBP1 GOLGA4 PITPNM1 APLP2 EFR3A ATXN7 MAP2K5 ETHE1 C5AR1 FBXO4 RAB5A EFNA4 ZC3H11D RETSAT IGF2BP2 NAA80 TASOR NAB2 GM2A PLA2R1 PRDX5 GBF1
MANF TRIM41 TAPBP IFI30 WDR44 CDC14A ARHGEF3 TWSG1 KRT10-AS1 ADPGK MUC16 MIMS1 ADGRE3 ENDOD1 ITPRIP VMA21 HK1 ZNF599 POLE4 RILPL2 PPP4R1 RNMT TRIP10 ZBP1 RELA
TAP1 SP100 SH3KBP1 HGSNAT PPP1R18 CNGA1 MTM1 PPM1M STIMATE ACSM5 GALNT10 TRAM1 MMD USP14 ZNF30 NCDN MANBA STAG3L4 COLGALT1 SFTA2 SPSB1 SLC44A2 MAP4 NSUN5P1 UBTD1
TACC1 DRAM1 LRRFIP2 LSM1 QARS APOBEC3A NXT2 ASH2L LOC100506014 QSOX1 APAF1 NSD3 HEMK2 RAP2C NCKIPSD ZNF383 ADAM2 RGS10 CYP20A1 NUBP1 RMDN3 PPRC1 TMEM145 VEGFA ARAF
EEF1D OXSR1 PARD6G IGLV2-14 ACOT9 JRKL IRF9 BPI MTMR2 MIEF2 SLF2 TPCN2 ARF4 DHRS4-AS1 SHISA5 ZFPM2 RACK1 KRTAP9-9 STK38 WDR26 GUK1 LOC100505841 EEF1AKMT2 MAGEB6 TMEM120A
IFNGR1 RABGEF1 WIPI1 POLB TMEM109 SAT1 LINC00102 VCL TTC31 LINC00309 CKLF MARF1 TMEM248 PDXK NAPG GBE1 TYROBP AIP CFAP47 BCL7B UBA3 MT2A ZNF354C TTC13 CARF
LCAT TMF1 SMYD2 ZKSCAN4 FBXL5 TMEM41B ADCY3 NAGS LOC100506368 RPL15 SEPTIN11 MBOAT1 SCNN1D PCNX3 HAUS4 ADAM9 CLASP2 LY6E ZNF217 GLB1 SCAP GADD45B SLC8B1 RUFY2 MRGBP
NPRL3 ZNF846 GCNT4 MAGT1 STRIP2 ZDHHC5 SMIM7 MAK16 TRIM56 EIF3H VAMP7 UNC45B ILK
